# retinol transmembrane transporter activity

Organism: Xenopus tropicalis
Source: Gene Ontology annotations
Aspect: molecular function
Evidence codes: IEA electronic annotation

Enables the transfer of retinol from one side of a membrane to the other. Retinol is vitamin A1, 2,6,6-trimethyl-1-(9'-hydroxy-3',7'-dimethylnona-1',3',5',7'-tetraenyl)cyclohex-1-ene, one of the three components that makes up vitamin A.

Genes annotated directly: enables, IEA (5):
rbp4 rbp4l stra6 stra6l stra6l.3

Identifier: GO:0034632
Synonyms: vitamin A1 transporter activity
Parent terms: is a alcohol transmembrane transporter activity; is a vitamin transmembrane transporter activity; is a lipid transmembrane transporter activity
